Organism: Homo sapiens
Source: ChEA3 tissue library, lymphatic
Content: genes co-expressed with the factor in samples of this tissue

Co-expressed genes (300):
SLU7, BLOC1S5, CNTD1, UBE2D3, ZNF669, C9orf85, EBAG9, ABI1, WDCP, ARID4A, GGNBP2, ECHDC1, CATSPERH, MRFAP1L1, HNRNPA1P35, ARL14EP, MITD1, PPID, ABCF1, TMEM60, OARD1, TSR2, AC005154.8, CCDC174, PRPF38A,
RP11-587D21.1, WFDC8, ELOCP19, FCF1P2, PPHLN1, RP11-358L22.2, SURF2, TRIM61, RP11-271C24.3, PCID2, RPS3AP12, CXorf65, EIF3EP2, AC073551.1, MTND1P11, NGDN, SPATA32, GDF5-AS1, GPBP1, DDX46, CCDC28A, RTN4IP1, FABP2, EXOSC1, GJB7,
PRPF38B, PDE6D, C7orf25, OXSM, SLC25A6P3, TDP1, AC125238.2, RP13-93L13.2, ISY1, ZBTB33, RPS15AP16, PUS10, PHAX, CWC25, YEATS4, C9orf78, MTCO3P44, UQCC6, ATP5PBP1, RP11-173A6.2, ZSCAN16, UTP23, LY6G5C, ARID4B, SLC39A4,
DSTNP2, TYW5, GPR18, CDCA4P1, AP1B1P1, CACNB1, AMD1P3, RP11-449H3.3, RP11-365D9.1, BCLAF1P1, CRIPTO3, RP11-330L19.2, SMNDC1, PPIG, RP11-380G5.3, B3GNT4, RPS6P25, RSL24D1P11, KPNA1, ZNF17, METTL23, ZSCAN21, TIMM10B, DUSP11, FGFBP3,
SOX8, FAM9A, CEACAMP3, RPL5P30, IGKV7-3, CCDC12, RP11-55K22.2, RP11-730A19.5, ZNF184, SS18L2, DPRXP4, MRPL48, SLC10A2, POLHP1, METTL14, SNRPCP4, FYTTD1, ZNF256, RPL12P21, RPL21P136, RSBN1, RP11-10D7.5, CTD-2547L16.3, NEFM, MAPK1IP1L,
RP11-113K21.1, RNF4, ATG12, TASL, AC069542.1, RP11-389O22.5, IGHV5-78, KRT8P23, RP11-769N21.2, RP1-261D10.1, ZSCAN26, AL590762.10, TRBV7-5, RP11-568G11.5, RNF7, NDUFB4P3, MTND5P25, RP11-430L17.1, PTPRCAP, RPL23AP55, ARB2BP, TRBV18, RP11-382D8.3, FMO8P, SDR16C6P,
CLEC4GP1, RP11-269G24.7, KCNJ9, MTND5P33, FAF2P1, TYR, RPL7P17, AC007899.3, POLR1F, NT5CP1, IST1, HMGB1P20, C4orf17, RP3-499B10.3, ACTL11P, RP11-101B14.4, RPF1, RP3-366N23.4, LRRC72, RP11-640N20.6, RP11-101B14.1, RP4-800M22.2, CR1L, RIBC1, NUDCD2,
WDR54, RP11-506B6.7, RPS26P21, SNRPA1, RAD51AP1P1, SEC14L5, TM2D3, RP11-330M2.3, DNAJC8, MRPL9, RP11-1060J15.3, RP11-611O2.2, RNF214, RP3-425P12.4, ZMYND19P1, RPA3, MTND4LP7, ATF1, TAF3, RNPS1, C8orf74, MTND2P19, SMC3, ANKRD12, LIAS,
DYNLT2B, SDHAF2, GPANK1, BNIP5, F2RL2, FNDC7, COQ10BP2, RPL11, DCLK3, RP11-170N16.2, QRFP, CHCHD7, VPS26BP1, RPL21P120, OCIAD2, GPKOW, C11orf58, RP11-677N16.1, FTLP6, DDX11L8, THUMPD2, COX6B1P5, PPIL3, MARK2P9, GPR12,
RBM4, RP11-405L18.4, FAM169A, ZPLD1, SMR3B, CTB-179I1.2, RP11-136I13.2, RPL13P4, RP11-231P20.6, SCNM1, TMA16, RP11-51L5.2, ACTL6A, CD52, TTC31, OR4D10, HNRNPF, HCLS1, RP11-349G13.1, GOLGA2P4, ZNF597, C17orf75, RPS6KB1, RBMX2P3, ANKRD49,
CTD-2501B8.1, PJA1, ANKRD31, RP11-23J18.1, ISCA2, COX6CP17, APOBEC3C, DERL2, CTD-2218G20.1, POLR2J4, TPM3P7, ANP32E, ANGPTL7, ZC3H15, RP13-198D9.4, VN1R65P, ARF6, RP11-25I15.1, TNFAIP8, ZNF212, FCF1P7, EAPP, RPS27P23, IGHV1OR16-3, MARS2,
TMEM216, GIN1, PLET1, RP11-568K15.2, HARS2, LSM6, CTD-2083E4.5, NSRP1, CCL28, HNRNPR, PLEKHA8P1, EVI2B, CNBP, ZHX2, IRF2, UBLCP1, HNRNPA1P50, TUBB3P1, RP11-330C7.4, RP11-17P16.2, RPUSD3, MTCO1P4, SLC35G5, MED19, RP11-541E12.1

Transcription factor: ZNF830 (zinc finger protein 830)
